Disease: Evans Syndrome, Immunodeficiency, and Premature Immunosenescence associated with Tripeptidyl-Peptidase II Deficiency
Species: Homo sapiens
Database: Rat Genome Database disease ontology annotations
Identifier: DOID:9009063
Parent terms: is a primary immunodeficiency disease; is a Evans' syndrome
Evidence codes: IAGP association of genotype and phenotype

Genes annotated directly (1):
- TPP2 (tripeptidyl peptidase 2): IAGP from ClinVar PMID:16199547; IAGP from ClinVar PMID:17576681; IAGP from ClinVar PMID:25414442; 3 more
